# GO0030538 embryonic genitalia morphogenesis

Organism: Mus musculus
Source: miEAA, miRWalk GO mature

microRNAs (6):
- mmu-miR-362-5p
- mmu-miR-210-3p
- mmu-miR-31-5p
- mmu-miR-9-5p
- mmu-miR-124-3p
- mmu-miR-30e-5p
